# ICD10:E729

Organism: Homo sapiens
Source: DISEASES (Jensen lab), knowledge channel; confidence from 1 to 5

Genes annotated directly: confidence 5, MedlinePlus | confidence 4, UniProtKB-KW (7):
- SLC3A1 (solute carrier family 3 member 1)
- PAH (phenylalanine hydroxylase)
- BCKDHA (branched chain keto acid dehydrogenase E1 subunit alpha)
- GCDH (glutaryl-CoA dehydrogenase)
- BCKDHB (branched chain keto acid dehydrogenase E1 subunit beta)
- DBT (dihydrolipoamide branched chain transacylase E2)
- SLC7A9 (solute carrier family 7 member 9)

Genes annotated directly: confidence 5, MedlinePlus (65):
AASS ABAT ACAT1 ACSF3 AHCY ALDH4A1 ALDH5A1 AMT ARG1 ASL ASS1 AUH BTD CBS CLPB CPS1 D2HGDH DCXR DLD DNAJC19 FAH FH GAMT GATM GLDC
GNMT GSS HAL HGD HLCS HPD IDH2 IVD L2HGDH MAOA MAT1A MCCC1 MCCC2 MCEE MMAA MMAB MMADHC MMUT MTHFR MTR MTRR NAGS OPA3 OTC PCCA
PCCB PEPD PHGDH PPM1K PRODH SERAC1 SLC22A5 SLC25A1 SLC25A13 SLC25A15 SLC6A19 SLC6A8 SLC7A7 TAFAZZIN TAT

Genes annotated directly: confidence 4, UniProtKB-KW (7):
ETFA ETFB ETFDH GCH1 PTS QDPR SUGCT
